Disease: cervix carcinoma
Species: Caenorhabditis elegans
Database: Alliance of Genome Resources disease annotations
Description: A cervical cancer that is located in the cervix uteri or located in the cervical area and that has material basis in abnormally proliferating cells derives from epithelial cells.
Identifier: DOID:2893
Synonyms: carcinoma cervix uteri; carcinoma of cervix; carcinoma of the cervix uteri; cervical carcinoma
Parent terms: is a carcinoma; is a cervical cancer
Child terms with annotated genes: cervical adenocarcinoma (1); cervical squamous cell carcinoma (10)
Evidence codes: IEA electronic annotation

Associated genes (15):
- agt-1 (Methylated-DNA--protein-cysteine methyltransferase): implicated via orthology, IEA based on MGMT (Hsa)
- bag-1 (BAG family molecular chaperone regulator 1): marker via orthology, IEA based on BAG1 (Hsa)
- cyd-1 (G1/S-specific cyclin-D): marker via orthology, IEA based on CCND3 (Hsa)
- egl-15 (Myoblast growth factor receptor egl-15;receptor protein-tyrosine kinase): implicated via orthology, IEA based on FGFR3 (Hsa)
- exo-3 (DNA-(apurinic or apyrimidinic site) endonuclease;exodeoxyribonuclease III): implicated via orthology, IEA based on APEX1 (Hsa)
- F49B2.6 (Aminopeptidase): implicated via orthology, IEA based on ERAP1 (Hsa)
- gst-10 (Glutathione S-transferase P 10;glutathione transferase): implicated via orthology, IEA based on GSTM1 (Hsa)
- gst-23 (Glutathione S-transferase): implicated via orthology, IEA based on GSTM1 (Hsa)
- haf-7 (HAlF transporter (PGP related)): implicated via orthology, IEA based on TAP2 (Hsa)
- haf-8 (HAlF transporter (PGP related)): implicated via orthology, IEA based on TAP2 (Hsa)
- kin-32 (Inactive tyrosine-protein kinase kin-32): marker via orthology, IEA based on PTK2 (Hsa)
- ost-1 (Kazal-like domain-containing protein;SPARC): implicated via orthology, IEA based on SPARC (Hsa)
- thk-1 (Thymidine kinase): marker via orthology, IEA based on TK1 (Hsa)
- tsg-101 (Tumor susceptibility gene 101 protein): implicated via orthology, IEA based on TSG101 (Hsa)
- tsp-6 (Tetraspanin): marker via orthology, IEA based on CD9 (Hsa)

Further genes annotated to more specific terms (10):
tsp-5, timp-1, tsp-8, dog-1, let-756, adr-2, cri-2, F59F5.3, sma-2, par-4
